# UDP-galactose:N-glycan beta-1,3-galactosyltransferase activity

Organism: Arabidopsis thaliana
Source: Gene Ontology annotations
Aspect: molecular function
Evidence codes: IBA biological aspect of ancestor; IDA direct assay

Catalysis of the reaction: UDP-galactose + N-glycan = galactose-beta-1,3-N-glycan + UDP.

Genes annotated directly (1):
- GALT1 (galactosyltransferase1): enables, IDA PMID:17630273; IBA

Identifier: GO:0010488
Parent terms: is a UDP-galactosyltransferase activity
